Urinary bladder neurogenic
Mus musculus, miEAA, MNDR precursor

microRNAs (18):
mmu-let-7b, mmu-let-7d, mmu-let-7e, mmu-let-7g, mmu-let-7i, mmu-mir-143, mmu-mir-199b, mmu-mir-22, mmu-mir-23a, mmu-mir-23b, mmu-mir-26b, mmu-mir-27a, mmu-mir-27b, mmu-mir-29a, mmu-mir-29c, mmu-mir-30a, mmu-mir-30b, mmu-mir-99a
